Factor: Jarid2 (Jumonji, AT rich interactive domain 2)
Organism: Drosophila melanogaster
Source: GTRD 18.06
Method: at least one ChIP-seq meta-cluster of the factor in the promoter, -1000 to +100 bp from the transcription start site

Bound genes (2852):
14-3-3epsilon, 14-3-3zeta, 2mit, 5-HT1A, 5-HT7, a, AANATL7, aay, ab, Abcd3, abd-A, Abd-B, Abl, ac, Ac13E, Ac76E, Acbp1, Ace, Acox57D-p, Act42A, Act5C, Actn, ACXD, Ada3, Adf1,
Adgf-A, Adgf-A2, AdipoR, Adk2, Adsl, Adss, Ae2, Aef1, Agpat2, Ahcy, AhcyL1, AhcyL2, Ak1, Akap200, AkhR, akirin, Akr1B, al, Ald1, Alg13, Alh, Alk, Alp1, Alp12, alpha-Est1,
alpha-Est10, alpha-Est2, alpha-Est3, alpha-Est5, alpha-Est7, alpha-Est8, alpha-Est9, alpha-Man-Ia, alpha-Man-IIb, alphaSnap, alphaTub84B, AMPdeam, Amph, ana, ana3, Ank2, Ankle2, anox, Antp, AnxB11, AnxB9, aop, aos, AP-1sigma, Apc,
app, Aprt, Aps, apt, aralar1, Arc1, Arc2, Arf1, Argk1, ArgRS-m, Arms, arr, asf1, Ask1, Asph, ASPP, aspr, asRNA:bsAS, asRNA:CR43243, asRNA:CR43257, asRNA:CR43425, asRNA:CR43481, asRNA:CR43833, asRNA:CR43875, asRNA:CR43889,
asRNA:CR43898, asRNA:CR44019, asRNA:CR44169, asRNA:CR44293, asRNA:CR44367, asRNA:CR44386, asRNA:CR44429, asRNA:CR44892, asRNA:CR44960, asRNA:CR44989, asRNA:CR44996, asRNA:CR45008, asRNA:CR45108, asRNA:CR45135, asRNA:CR45143, asRNA:CR45163, asRNA:CR45257, asRNA:CR45384, asRNA:CR45611, asRNA:CR45612, asRNA:CR45623, asRNA:CR45714, asRNA:CR45891, asRNA:CR45909, asRNA:CR46082,
asRNA:CR46255, asRNA:CR46263, ast, Atet, Atg1, Atg18b, Atg3, Atg5, Atg8a, Atg8b, atos, ATP7, ATP8A, ATP8B, Atpalpha, ATPsynbeta, ATPsynD, ATPsynG, aus, awd, axed, Axn, axo, Axs, Axud1,
B-H2, B4, B52, bab2, babo, babos, Bacc, Baldspot, barc, bark, baz, bbg, Bcat, BCL7-like, bdg, be, beat-Ia, beat-Ic, beat-IIIa, beat-IIIb, beat-IIIc, beat-IV, beat-Va, beat-Vb, beat-Vc,
beat-VI, bero, Best1, Best2, Bet1, beta-Man, betaTub56D, betaTub97EF, bgm, Bhmt, bi, BI-1, bib, BicD, Bicra, Bin1, bin3, bip1, Blimp-1, blot, blow, bmm, BNIP3, bnl, boca,
bocks, boi, bol, Boot, bou, bowl, bru2, bru3, Bruce, brwl, bs, Bsg, bsk, BTBD9, btd, Btk, btsz, bun, bur, bves, Bx, by, c(2)M, C15, C1GalTA,
C3G, Ca-alpha1T, Ca-Ma2d, cact, Cad74A, Cad86C, Cad87A, Cad96Ca, Cad96Cb, Cad99C, CadN, CAH1, CAH3, CalpA, Calr, Calx, caly, Cam, CaMKII, CanB2, CAP, caps, capu, CARPB, caz,
Cbs, CCAP-R, Ccdc114, Ccdc85, CCHa2, CCT5, CD98hc, Cda4, Cda5, CDase, Cdc14, Cdc7, Cdep, CdGAPr, cdi, ced-6, CenG1A, cer, Cerk, cerv, Cftr, CG10005, CG10011, CG10019, CG10026,
CG10055, CG10086, CG10089, CG10098, CG10126, CG10164, CG10175, CG10211, CG10222, CG10237, CG10283, CG10337, CG10338, CG10344, CG10347, CG10348, CG10359, CG10383, CG10405, CG10413, CG10431, CG10433, CG10466, CG10512, CG10527,
CG10550, CG10570, CG10581, CG10621, CG10631, CG10650, CG10657, CG10660, CG10663, CG10731, CG10737, CG10764, CG10877, CG1092, CG10936, CG10939, CG10947, CG10962, CG11030, CG11034, CG11069, CG11076, CG11109, CG11147, CG11151,
CG11241, CG11275, CG11357, CG11367, CG11400, CG11409, CG11438, CG1146, CG11498, CG11537, CG11594, CG11638, CG11686, CG11741, CG11791, CG11807, CG11825, CG11883, CG11893, CG11905, CG11961, CG12065, CG12075, CG12081, CG12128,
CG12177, CG12206, CG12213, CG12224, CG12236, CG12290, CG12541, CG12560, CG12576, CG12581, CG12594, CG12643, CG12708, CG1273, CG12730, CG12744, CG12769, CG12814, CG12818, CG12935, CG12964, CG1299, CG12991, CG13001, CG13003,
CG13004, CG13014, CG13024, CG13032, CG13046, CG1307, CG13085, CG13101, CG13116, CG13124, CG13204, CG13229, CG13252, CG13272, CG13284, CG13300, CG13334, CG13339, CG13375, CG13377, CG13384, CG13398, CG13484, CG13501, CG13506,
CG13510, CG13511, CG13516, CG13560, CG13631, CG13640, CG13654, CG13658, CG13659, CG13676, CG13690, CG13698, CG13707, CG13722, CG13760, CG13784, CG13868, CG13893, CG13917, CG13937, CG13954, CG13970, CG14024, CG14050, CG14053,
CG14118, CG14182, CG14186, CG14196, CG14207, CG14223, CG14253, CG14257, CG14322, CG14323, CG14324, CG14431, CG14440, CG14441, CG14450, CG14478, CG14505, CG14535, CG14567, CG14687, CG14710, CG14757, CG14764, CG14767, CG14830,
CG14855, CG14879, CG14903, CG14933, CG14968, CG14995, CG1504, CG15082, CG15083, CG15097, CG15098, CG1513, CG15152, CG15210, CG15236, CG15279, CG15312, CG1532, CG15365, CG15395, CG15404, CG15414, CG15431, CG1544, CG15465,
CG15601, CG15611, CG15673, CG15706, CG15717, CG1572, CG15747, CG1575, CG15771, CG15784, CG15822, CG15879, CG15890, CG1607, CG1628, CG1637, CG1648, CG16700, CG16758, CG1677, CG16798, CG16903, CG16974, CG17002, CG17036,
CG17078, CG17124, CG17162, CG17211, CG17270, CG17321, CG17508, CG17544, CG17597, CG17598, CG17600, CG17646, CG17672, CG17681, CG17734, CG17738, CG17786, CG17816, CG17834, CG17839, CG1785, CG17896, CG17919, CG17928, CG1806,
CG1812, CG18135, CG18265, CG18420, CG18507, CG18508, CG18549, CG18641, CG18659, CG18746, CG18766, CG1888, CG1927, CG1943, CG1998, CG2004, CG2059, CG2145, CG2162, CG2201, CG2246, CG2641, CG2765, CG2816, CG2841,
CG2865, CG2906, CG2930, CG2938, CG2972, CG2991, CG30015, CG30089, CG30099, CG30105, CG30116, CG30122, CG30156, CG30159, CG3021, CG30289, CG30345, CG30377, CG3038, CG30389, CG30403, CG30440, CG30460, CG30496, CG31038,
CG3104, CG31075, CG31100, CG31102, CG31121, CG31145, CG31176, CG31211, CG31221, CG31223, CG31313, CG31323, CG31436, CG31493, CG31510, CG31523, CG31626, CG31635, CG31637, CG31674, CG3168, CG31689, CG31705, CG31710, CG31715,
CG31717, CG31729, CG31743, CG31751, CG31789, CG31808, CG31848, CG31869, CG32032, CG32066, CG32085, CG32091, CG32100, CG32137, CG32176, CG32204, CG32243, CG3226, CG32264, CG32313, CG32333, CG32365, CG32369, CG32425, CG32428,
CG32447, CG32473, CG32486, CG32512, CG32547, CG32576, CG32638, CG32647, CG32694, CG32700, CG32767, CG3277, CG32813, CG32814, CG32816, CG3294, CG32982, CG33090, CG33095, CG33096, CG33120, CG33144, CG33169, CG33170, CG33181,
CG33298, CG33474, CG33523, CG33635, CG33658, CG33679, CG33725, CG33939, CG34033, CG34056, CG34106, CG34112, CG34115, CG34133, CG34136, CG34150, CG34155, CG34164, CG34232, CG34250, CG34253, CG34288, CG34290, CG34299, CG34310,
CG34325, CG34347, CG34353, CG34357, CG34370, CG34376, CG34384, CG34398, CG34409, CG34417, CG3534, CG3566, CG3625, CG3638, CG3655, CG3726, CG3735, CG3777, CG3823, CG3847, CG3902, CG3909, CG3918, CG3919, CG3961,
CG3984, CG4036, CG4042, CG4080, CG4168, CG4199, CG42238, CG42240, CG42258, CG42268, CG42269, CG42324, CG42327, CG42340, CG42342, CG42353, CG42390, CG42391, CG42394, CG42402, CG42458, CG42486, CG42502, CG42507, CG42524,
CG42565, CG42594, CG42637, CG42663, CG4267, CG42673, CG42674, CG4269, CG42699, CG42700, CG42709, CG42747, CG42748, CG42750, CG42788, CG42837, CG4286, CG4294, CG4297, CG43051, CG4306, CG43069, CG43103, CG43110, CG43121,
CG4313, CG43163, CG43246, CG43325, CG43326, CG43333, CG43347, CG43366, CG43394, CG43658, CG43736, CG43737, CG4374, CG43759, CG43783, CG43850, CG43861, CG43867, CG43954, CG43980, CG44004, CG44006, CG44008, CG44014, CG44085,
CG44286, CG44325, CG4455, CG4467, CG44774, CG44837, CG4496, CG4502, CG45086, CG45087, CG45088, CG45092, CG45218, CG45263, CG4586, CG4596, CG4607, CG4629, CG46306, CG46309, CG46310, CG46311, CG46312, CG46314, CG46319,
CG46321, CG46339, CG4666, CG4678, CG4733, CG4752, CG4822, CG4839, CG4860, CG4911, CG4928, CG4942, CG4949, CG4991, CG4995, CG5001, CG5002, CG5004, CG5065, CG5149, CG5180, CG5191, CG5214, CG5254, CG5346,
CG5355, CG5381, CG5391, CG5421, CG5445, CG5455, CG5521, CG5541, CG5555, CG5704, CG5707, CG5715, CG5758, CG5773, CG5828, CG5835, CG5849, CG5910, CG5916, CG5921, CG5953, CG5966, CG5973, CG6006, CG6040,
CG6044, CG6051, CG6055, CG6094, CG6118, CG6191, CG6231, CG6287, CG6310, CG6330, CG6333, CG6356, CG6357, CG6398, CG6424, CG6426, CG6470, CG6656, CG6685, CG6739, CG6770, CG6785, CG6788, CG6847, CG6867,
CG6891, CG6908, CG6912, CG6959, CG6966, CG7016, CG7029, CG7102, CG7115, CG7130, CG7139, CG7149, CG7156, CG7201, CG7220, CG7227, CG7255, CG7272, CG7326, CG7378, CG7382, CG7394, CG7402, CG7408, CG7458,
CG7484, CG7530, CG7536, CG7627, CG7656, CG7668, CG7675, CG7694, CG7720, CG7724, CG7737, CG7739, CG7744, CG7745, CG7778, CG7860, CG7872, CG7879, CG7884, CG7896, CG7900, CG7920, CG7991, CG8003, CG8034,
CG8036, CG8066, CG8086, CG8173, CG8180, CG8249, CG8281, CG8303, CG8312, CG8321, CG8353, CG8399, CG8468, CG8490, CG8539, CG8547, CG8641, CG8642, CG8671, CG8677, CG8740, CG8788, CG8814, CG8839, CG8854,
CG8924, CG8925, CG9003, CG9008, CG9018, CG9084, CG9119, CG9171, CG9205, CG9281, CG9312, CG9328, CG9331, CG9338, CG9406, CG9416, CG9503, CG9512, CG9628, CG9663, CG9664, CG9674, CG9691, CG9752, CG9782,
CG9795, CG9801, CG9812, CG9815, CG9864, CG9896, CG9921, CG9922, CG9932, CG9945, CG9953, CG9967, Chchd2, Chd64, CheA56a, CheB42c, cher, CHES-1-like, chif, chinmo, chk, CHKov1, chn, CHOp24, Chpf,
Chro, Chsy, Cht5, Cht6, Cht7, cib, cic, cindr, Cip4, Cipc, Cirl, Ciz1, ck, ckd, CkIalpha, CkIIalpha-i1, CkIIbeta, cl, Clbn, Clic, CLIP-190, Cln7, cmpy, cn, cnc,
cnn, cno, CNT2, Cnx99A, Col4a1, comm, comm2, Con, Coq4, Coq9, Corin, corn, coro, Cortactin, corto, Cox17, COX7AL2, COX7C, COX8, Cp110, cpa, cpo, Cpr, Cpr51A, CR10102,
CR33221, CR44003, crb, crc, CrebA, CREG, crp, Crtc, Cse1, Csk, ct, Ctl2, ctp, ctrip, CtsF, cu, cue, Cul5, cv-2, cv-c, CycG, Cyp1, Cyp12a4, Cyp12c1, Cyp301a1,
Cyp317a1, Cyp40, Cyp4e2, Cyp4p1, Cyp6a13, Cyp6a17, Cyp6a20, Cyp6a23, Cyp6a9, Cyp9b2, Cyp9c1, Cyp9f3, Cys, cysu, Cyt-b5-r, Cyt-c-d, Cyt-c-p, D, DAAM, Dab, dachs, Dad, Dad1, dally, dap,
dar1, Ddc, Ddr, Debcl, Delta, Desat1, Det, Df31, Dg, Dgk, dgo, Dh44-R2, Dhc93AB, Dhit, dia, Diap1, Dic1, Dic61B, Dif, Dip-B, DIP-delta, DIP-eta, DIP-kappa, DIP-theta, DIP-zeta,
DIP1, disco, dlg1, Dlic, Dll, dlp, dmGlut, Dmtn, DnaJ-1, dnc, dnr1, dnt, Doa, Dok, Dop2R, DopEcR, Dora, Dp1, DPCoAC, Dpit47, dpp, dpr1, dpr10, dpr11, dpr17,
dpr2, dpr3, dpr6, dpr8, dpr9, dpy, Dr, Drak, Drat, drd, Drep1, Drep4, Drip, drl, drn, Droj2, Dronc, drongo, drpr, Drsl6, ds, Dscam1, dsd, Dsp1, dsx,
dtn, DUBAI, Duox, dve, dx, Dyb, Dyrk2, Dyro, Dys, dysf, e(r), E(spl)m2-BFM, E(spl)m3-HLH, E23, E2f1, E5, Eaat1, eas, east, Eb1, ec, Echs1, EcR, ect, Ect3,
ed, Edem2, edl, EDTP, eEF1alpha1, eEF1delta, eEF2, eEF5, eEFSec, Efa6, eff, eg, Egfr, Egfrap, egh, egl, egr, eIF3l, eIF5, Eip63E, Eip63F-1, Eip74EF, Eip75B, Eip78C, Eip93F,
elB, elfless, Elk, Elovl7, Elp6, emb, emc, EMC2A, EMC5, EMC7, ena, enc, EndoA, Eno, ens, eRF3, Ero1L, ERp60, esn, Esp, Esyt2, Ets98B, Evi5, ex, exd,
Exn, exp, eya, eys, Fak, fal, fand, Fas1, Fas2, Fas3, FASN1, Fatp1, Fatp2, Fatp3, fax, FBgn0001981, FBgn0003328, FBgn0003888, FBgn0004364, FBgn0015393, FBgn0021818, FBgn0025683, FBgn0025687, FBgn0027341, FBgn0028974,
FBgn0029082, FBgn0029899, FBgn0030294, FBgn0031629, FBgn0031842, FBgn0033075, FBgn0033359, FBgn0033981, FBgn0036998, FBgn0037636, FBgn0037645, FBgn0038341, FBgn0050456, FBgn0050497, FBgn0082953, FBgn0086047, FBgn0259680, FBgn0259700, FBgn0259822, FBgn0259979, FBgn0260441, FBgn0262511, FBgn0263039, FBgn0264751, FBgn0265180,
FBgn0265191, FBgn0265434, FBgn0266441, FBgn0266452, FBgn0266526, FBgn0267912, FBgn0284250, FBgn0285962, fbp, Fbxl7, Fdh, fdl, Fem-1, fend, FER, Fer1HCH, Fer2LCH, Fhos, Fic, Fili, Fim, fipi, fj, fkh, fl(2)d,
flfl, flr, flw, FMRFaR, fng, fog, foi, fok, for, form3, foxo, Fpps, fra, fray, frc, fred, frj, Frl, frm, fry, Fs, fs(1)h, fs(1)N, fs(2)ltoPP43, ft,
ftz-f1, Fuca, FucTB, Fur1, Fur2, fus, fw, fwd, fwe, fy, fz, fz2, fz3, fzr, g, G9a, GABA-B-R1, GABA-B-R3, Gale, galectin, Galphaf, Galphaq, Gapdh2, Gasp, Gba1b,
Gbeta13F, Gbp1, Gbp2, Gbs-70E, Gbs-76A, GC1, gce, gcl, Gclc, gcm, Gdap2, Gdh, Gdi, gdl, GEFmeso, geko, Gel, gem, Gfrl, Ggamma30A, Ggt-1, GILT1, GILT2, Gip, gish,
GlcAT-P, GlcAT-S, Gld, glec, Gli, glob1, Glos, GLS, GluProRS, GluRIA, GluRIB, GluRIIA, Glut1, Glut4EF, Glyp, Glys, Gmap, GMF, GNBP3, Gnpnat, gol, Got2, Gp150, Gpat4, Gpdh1,
GPHR, gpp, Gprk2, Gr97a, GramD1B, grass, grh, grim, Grip, grn, grnd, gro, Grp170, Gs2, GstD1, GstD3, GstD4, GstE11, GstE12, GstE3, GstS1, GstT3, GstT4, gudu, gukh,
GV1, Gyc76C, Gycbeta100B, Gyf, haf, ham, hang, Hayan, HDAC1, HDAC4, hdly, hebe, heca, Hem, hep, heph, Hers, Hex-A, Hexo2, hfp, hid, Hil, HIP, Hip1, HisRS,
HisT, hlk, Hmgcr, HmgD, Hmgs, Hmt4-20, Hnf4, HnRNP-K, hoe2, hop, how, HP5, Hph, hppy, hpRNA:CR18854, HPS4, Hr3, Hr38, Hr39, Hr4, Hrb87F, Hrb98DE, hry, Hs3st-A, Hs6st,
Hsc70-3, Hsc70-4, Hsp26, Hsp27, htl, hts, hui, Hus1-like, hwt, hyd, Hydr1, Hydr2, Hyls1, ICA69, ics, Ide, Idgf2, Idgf6, Idh, if, IleRS, Ilp8, imd, Imp, ImpE1,
ImpL2, inaE, inc, Indy, ine, Inos, INPP5E, InR, insc, IntS3, IntS6, inv, Invadolysin, Inx2, Inx3, Ip259, IP3K1, IP3K2, Ip6k, iPLA2-VIA, Ir48c, Ir94c, Ire1, Irk1, IRSp53,
Iswi, ITP, Itpr, Jabba, jar, Jarid2, jbug, jdp, jeb, Jheh3, JhI-21, JhI-26, jigr1, jing, jp, jumu, Jupiter, jvl, KaiR1D, Kank, Kap3, kay, KCNQ, Kdm2, Kdm5,
kdn, Keap1, kek1, kek2, kek3, kek5, ken, kermit, Khc-73, kibra, kirre, kis, kkv, klar, klg, Klp31E, Klp98A, klu, kmr, kni, knk, ko, koi, KP78a, KP78b,
Kr-h1, Krn, KrT95D, krz, kst, ktub, kug, kuz, l(1)G0196, l(1)G0289, l(1)G0320, l(1)G0469, l(2)k01209, l(2)SH0834, l(3)76BDm, l(3)L1231, l(3)neo38, L2HGDH, La, lab, Lac, lace, lama, LamC, Lamp1,
LanA, LanB1, LanB2, lap, larp, Lasp, lawc, lbk, Ldh, Lgr1, lgs, lic, lili, lilli, Lim1, lin-52, Lip4, Liprin-gamma, Lipt1, Lis-1, LManI, LManII, lmgA, lmgB, Lmpt,
lncRNA:CR13130, lncRNA:CR30055, lncRNA:CR31044, lncRNA:CR31781, lncRNA:CR32111, lncRNA:CR32194, lncRNA:CR33963, lncRNA:CR33987, lncRNA:CR42651, lncRNA:CR43126, lncRNA:CR43130, lncRNA:CR43280, lncRNA:CR43372, lncRNA:CR43493, lncRNA:CR43496, lncRNA:CR43604, lncRNA:CR43626, lncRNA:CR43644, lncRNA:CR43651, lncRNA:CR43654, lncRNA:CR43719, lncRNA:CR43837, lncRNA:CR43857, lncRNA:CR43899, lncRNA:CR43900,
lncRNA:CR43907, lncRNA:CR43945, lncRNA:CR43962, lncRNA:CR43995, lncRNA:CR44032, lncRNA:CR44056, lncRNA:CR44068, lncRNA:CR44092, lncRNA:CR44103, lncRNA:CR44138, lncRNA:CR44146, lncRNA:CR44149, lncRNA:CR44172, lncRNA:CR44206, lncRNA:CR44299, lncRNA:CR44489, lncRNA:CR44499, lncRNA:CR44506, lncRNA:CR44556, lncRNA:CR44589, lncRNA:CR44655, lncRNA:CR44679, lncRNA:CR44712, lncRNA:CR44714, lncRNA:CR44717,
lncRNA:CR44726, lncRNA:CR44727, lncRNA:CR44733, lncRNA:CR44741, lncRNA:CR44748, lncRNA:CR44754, lncRNA:CR44758, lncRNA:CR44760, lncRNA:CR44762, lncRNA:CR44763, lncRNA:CR44825, lncRNA:CR44904, lncRNA:CR44978, lncRNA:CR44997, lncRNA:CR44999, lncRNA:CR45018, lncRNA:CR45054, lncRNA:CR45109, lncRNA:CR45172, lncRNA:CR45181, lncRNA:CR45183, lncRNA:CR45297, lncRNA:CR45363, lncRNA:CR45418, lncRNA:CR45425,
lncRNA:CR45433, lncRNA:CR45472, lncRNA:CR45474, lncRNA:CR45517, lncRNA:CR45530, lncRNA:CR45582, lncRNA:CR45602, lncRNA:CR45650, lncRNA:CR45662, lncRNA:CR45793, lncRNA:CR45805, lncRNA:CR45899, lncRNA:CR45916, lncRNA:CR45939, lncRNA:CR45956, lncRNA:CR45962, lncRNA:CR46004, lncRNA:CR46006, lncRNA:CR46075, lncRNA:CR46085, lncRNA:CR46229, lncRNA:CR46258, lncRNA:Hsromega, lncRNA:let7C, lncRNA:marge,
Lnpk, loaf, loco, lola, Lpin, LpR1, LpR2, lqf, Lrch, LRP1, LRR, Lrr47, Lsd-2, Lst, luna, lute, lz, m-cup, M6, mab-21, Magi, magu, Mal-B2, mam, mamo,
Manf, Map205, MAPk-Ak2, mas, mask, Mat89Ba, mav, Mayo, mbc, mbl, Mbs, Mcad, Mcm10, Mco1, Mcr, Mct1, Mctp, MCU, Mdr49, mdu, mdy, Mec2, MED15, MED25, MED26,
Mef2, Meics, melt, Meltrin, Men-b, MESK2, MESR3, MESR4, Mettl3, mfas, mfr, MFS10, MFS3, MFS9, Mgat2, mgl, mib1, Mic26-27, Mical, mid, milt, mim, miple1, miple2, Mipp1,
mir-14, mir-2493, mir-279, mir-4955, mir-4968, mir-4974, mir-4978, mir-4980, mir-4985, mir-9373, mir-9374, mir-954, mir-986, mirr, Mis12, Mkp3, Mks1, Mlc1, Mlc2, mld, mlt, Mmp1, Mmp2, mmy, mnb,
mnd, Mnr, Mnt, Mob2, Mocs1, Mocs2A, Mocs2B, mod, mod(mdg4), modSP, Moe, mol, Mondo, moody, Mp, MP1, Mpc1, mrj, Mrm2, MRP, Mrp4, Mrp5, mRpL22, mRpL33, mRpL34,
mRpS21, mRpS23, mRpS26, mRpS6, mrt, Mrtf, msi, msn, Msp300, mspo, MsrA, mtd, MTF-1, mtg, mtgo, mth, mthl1, mthl10, mthl3, mthl5, mthl9, Mtp, mts, mub, Mvb12,
Mvk, Mvl, mwh, Myb, Mybbp1A, Myc, myd, myo, Myo10A, Myo28B1, Myo31DF, Myo61F, MYPT-75D, mys, N, nab, nAChRalpha1, nAChRalpha3, nAChRalpha7, Nadk1a, Nadk1b, nahoda, Nak, Naprt, Nasp,
Naxe, Ncc69, Ndae1, Ndf, Ndfip, nebu, nec, Nedd4, nemy, neo, Nep2, nes, net, NetA, NetB, neur, NFAT, Nha1, Nhe1, Nhe2, NijA, NK7.1, NKAIN, NKCC, nkd,
NLaz, Nlg3, Nlg4, Nmdar2, nmo, Nna1, Nnf1a, Noa36, noc, nolo, nonA, norpA, Nost, Not3, Notum, Np, Npc1a, Npc2a, Nplp1, Nrg, nrm, Nrt, nrv1, nrv2, Nrx-IV,
Nt5b, NT5E-2, Ntan1, Ntf-2, NTPase, Nuak, nub, nudC, nuf, Nufip, numb, Nup205, Nup58, Nup93-1, Nup98-96, Nxf3, nyo, oaf, Oamb, Oatp33Eb, Oatp74D, Obp83g, obst-B, obst-E, Oct-TyrR,
Octalpha2R, Octbeta3R, Oda, Ogdh, ogre, olf413, omd, ome, Or67b, Or71a, Orai, orb2, orion, Orp8, Osi24, osp, osy, otk, otk2, otu, out, ova, ovo, oys, p130CAS,
p38b, P5CDh1, P5CS, pad, Paics, pain, Paip2, Pak, Pak3, PAN3, papi, Papss, par-1, Parg, Pat1, path, Pax, pbl, PCB, pcs, Pcyt1, Pdcd4, Pde11, Pde1c, Pde6,
Pde8, Pde9, pdgy, Pdk1, pdm3, Pdp1, Pdss2, peb, peg, Pep, Pepck1, pes, Pex1, Pez, Pfrx, Pgant1, Pgant2, Pgant5, Pgant9, Pgd, Pgk, PGRP-LB, PGRP-LC, PGRP-LE, PGRP-LF,
PGRP-SA, ph-d, ph-p, PH4alphaEFB, PH4alphaMP, Phk-3, Phyhd1, phyl, Pi3K21B, pico, Picot, Piezo, Pif1A, Pif1B, pigs, pio, pip, pippin, pira, pirk, Pits, Pitslre, pk, PK2-R2, Pka-C1,
Pka-C3, Pka-R2, pkaap, Pkc53E, PKD, Pkn, Plc21C, Pli, Plp, plum, plx, Pngl, PNPase, pnt, poe, PolE4, Polr1D, Pop4, porin, pot, Poxn, Ppa, PpD3, ppk12, ppk29,
Ppn, prage, pre-mod(mdg4)-B, pre-mod(mdg4)-G, pre-mod(mdg4)-H, pre-mod(mdg4)-I, pre-mod(mdg4)-J, pre-mod(mdg4)-K, pre-mod(mdg4)-L, pre-mod(mdg4)-P, pre-mod(mdg4)-T, pre-mod(mdg4)-Z, Prestin, prg, Prip, PRL-1, promL, pros, Prosalpha6, Prosap, Prosbeta5, Prp16, Prp3, Prp38, Prps,
Prx2, ps, Psa, Psc, Psf3, Ptp10D, Ptp36E, Ptp4E, Ptp52F, Ptp99A, Ptpmeg, Ptpmeg2, Ptr, Pu, puc, pum, Pura, Pvf1, Pvf2, Pvf3, Pvr, PVRAP, pwn, pxb, pyd,
pyr, qkr58E-3, qsm, Qsox2, Rab1, Rab23, Rab32, Rab40, Rab5, Rab8, Rac2, Rack1, Rad23, Rala, RalGPS, RapGAP1, ras, RasGAP1, raskol, RASSF8, rau, raw, rb, Rbfox1, Rbp1-like,
Rbp6, Rbp9, Rcd2, Rchy1, rdgA, rdgB, rdgBbeta, Rdh, Rdh1, Rdl, rdo, rdog, rdx, reb, Reck, RecQ5, red, REG, Reg-5, regucalcin, REPTOR, retm, retn, RFeSP, rg,
Rgl, rgn, rgr, Rhau, rhea, rho, RhoBTB, RhoGAP15B, RhoGAP18B, RhoGAP19D, RhoGAP71E, RhoGAP93B, RhoGEF3, RhoGEF64C, RhoL, RhoU, Rhp, Ric, rictor, rin, ringer, rk, Rm62, RN-tre, RNASEK,
ro, robo2, robo3, Roe1, rogdi, Rok, rols, Ror, rost, RpL10, RpL15, RpL18A, RpL26, RpL27, RpL36, RpL37-1, RpL5, RpL7-like, RpL7A, RpL8, RpLP0, RpLP1, Rpn9, rpr, RpS10b,
RpS15Aa, RpS16, RpS17, RpS19a, RpS19b, RpS2, RpS21, RpS27A, RpS28b, RpS3A, RpS5a, Rpt6, Rrp47, Rsbp15, Rsod, rst, rt, Rtca, Rtel1, RtGEF, Rtnl1, rtv, rut, S, S6kII,
salm, salr, Sam-S, SamDC, Samuel, sand, sano, Sap-r, Sap130, Sara, Sarm, sas, Sb, sbb, sbm, sc, Sc2, SC35, sca, SCaMC, Scamp, SCAP, SCAR, scat, SCCRO,
scf, Scgdelta, schlank, ScpX, Scr, scramb1, scramb2, scrib, Scsalpha1, Scsalpha2, ScsbetaA, sd, Sdb, Sdc, SdhA, sdk, sdt, Sec61beta, sei, sel, Sem1, Sema1a, Sema2b, Sema5c, sens,
sens-2, Septin1, Septin4, Ser, Serinc, sesB, Sesn, sev, SF2, sfl, Sfp26Ad, Sfxn1-3, sgg, sgl, Sgs1, Sgt, Sh, Sh3beta, Shab, shakB, shd, shep, shf, shg, shi,
Shmt, shn, shot, shrb, Shrm, sick, side, side-II, side-III, side-IV, side-V, side-VI, side-VIII, Sik3, sima, Sin3A, sina, sinu, Sirup, siz, SK, Sk1, Sk2, skd, Skel,
SKIP, skl, SkpA, sktl, sky, Slc45-1, SLC5A11, slgA, Slh, sli, slim, SLIRP1, slo, slow, slp1, slp2, sls, sm, smal, smash, smid, smo, smp-30, Smr, Sms,
SMSr, Smurf, Smyd4-3, SmydA-9, sn, sncRNA:204, sncRNA:641, sncRNA:CR43701, SNF4Agamma, sno, Snoo, snoRNA:185, snoRNA:2R:9445205, snoRNA:2R:9445410, snoRNA:CG43051-a, snoRNA:hts-a, snoRNA:M, snoRNA:Me18S-C1968, snoRNA:Me18S-C419, snoRNA:Me28S-A1322, snoRNA:Me28S-A774b, snoRNA:Me28S-A982a, snoRNA:Me28S-G2173, snoRNA:Me28S-G3081a, snoRNA:Me28S-G3255a,
snoRNA:Me28S-G980, snoRNA:Me28S-U3344a, snoRNA:Or-aca5, snoRNA:Psi28S-1153, snoRNA:Psi28S-1175a, snoRNA:Psi28S-2622, snoRNA:Psi28S-2949, snoRNA:Psi28S-2996, snoRNA:SC35-a, snoRNA:SC35-b, snoRNA:U3:54Ab, Snp, sNPF-R, snRNA:7SKa, snRNA:U12, snRNA:U1:95Ca, snRNP-U1-C, SNRPG, sns, snu, Snx27, Snx3, so, Sobp, Socs36E,
Sod3, sog, Sox102F, Sox21b, SoxN, SP1029, SP1173, sp3, Sp7, Spase22-23, spdi, SpdS, spen, spg, spi, spin, spir, spirit, Spn, Spn27A, Spn28Dc, Spn42Da, Spn42Db, Spn42Dc, Spn77Ba,
SPoCk, SppL, Spred, spri, sprt, Sps2, Spt5, Spt6, spz, spz3, sqa, sqd, sqh, Sqor, sqz, sr, sra, Src42A, Src64B, Ssl1, ssp2, ssp3, St2, St3, sta,
Stacl, stai, stan, stas, stck, step, stg, Stim, Strn-Mlck, stumps, stv, stwl, stx, sty, su(f), Su(Tpl), Su(var)2-HP2, Su(z)2, Sulf1, Sumo, superdeath, Sur, Svil, svp, svr,
swi2, Swim, Swip-1, Sxl, Syn1, Syn2, Syp, Syt14, Syt4, Syx1A, Syx6, t-cup, T48, tacc, tadr, TAF1B, TAF1C-like, Taf8, tai, Tailor, tal-1A, tal-2A, tal-3A, tal-AA, Taldo,
Tango6, Tao, tapas, tara, Tasp1, Tbcb, tbrd-3, Tdrd3, tea, tefu, tei, Ten-a, Ten-m, Tep3, Tep4, Tet, tfc, Tgi, Thor, ths, Tie, Tim8, Tim9a, Timp, tio,
Tis11, tkv, Tl, Tlk, Tm1, Tmep, Tmhs, Tmtc1, Tmtc2, tna, tnc, Tnks, Tob, toc, toe, Toll-6, Toll-7, Tollo, Tom, Tomosyn, Top1, tou, TP53INP, Tpi, Tpr2,
Tpst, Traf4, Treh, Trf2, Trim9, trio, TrissinR, Trl, trn, tRNA:Ala-AGC-2-11, tRNA:Ala-AGC-2-2, tRNA:Ala-AGC-2-3, tRNA:Ala-AGC-2-4, tRNA:Ala-AGC-2-8, tRNA:Ala-CGC-1-1, tRNA:Ala-CGC-1-2, tRNA:Ala-CGC-1-3, tRNA:Ala-TGC-1-1, tRNA:Ala-TGC-2-1, tRNA:Arg-ACG-1-3, tRNA:Arg-ACG-1-4, tRNA:Arg-TCG-2-4, tRNA:Arg-TCT-1-1, tRNA:Asn-GTT-1-1, tRNA:Asn-GTT-1-10,
tRNA:Asn-GTT-1-3, tRNA:Asn-GTT-1-7, tRNA:Asn-GTT-1-8, tRNA:Asp-GTC-1-4, tRNA:Asp-GTC-1-5, tRNA:Asp-GTC-2-1, tRNA:Glu-CTC-2-1, tRNA:Glu-CTC-2-2, tRNA:Glu-CTC-5-1Psi, tRNA:Glu-TTC-1-5, tRNA:Glu-TTC-1-6, tRNA:Gly-GCC-1-12, tRNA:Gly-TCC-1-2, tRNA:His-GTG-1-2, tRNA:His-GTG-1-3, tRNA:Ile-AAT-1-3, tRNA:Ile-AAT-1-4, tRNA:Ile-AAT-1-5, tRNA:Ile-AAT-1-6, tRNA:Ile-AAT-1-8, tRNA:Ile-TAT-1-1, tRNA:Ile-TAT-1-2, tRNA:iMet-CAT-1-4, tRNA:iMet-CAT-1-5, tRNA:Leu-AAG-1-3,
tRNA:Leu-CAA-2-1, tRNA:Leu-CAA-2-3, tRNA:Leu-TAG-1-1, tRNA:Leu-TAG-1-2, tRNA:Lys-CTT-1-11, tRNA:Lys-CTT-1-5, tRNA:Met-CAT-1-1, tRNA:Met-CAT-1-2, tRNA:Pro-TGG-1-2, tRNA:Pro-TGG-1-5, tRNA:Ser-AGA-2-4, tRNA:Ser-CGA-1-4, tRNA:Ser-GCT-1-1, tRNA:Ser-GCT-2-4, tRNA:Ser-GCT-2-5, tRNA:Ser-TGA-1-1, tRNA:Ser-TGA-2-1, tRNA:Thr-AGT-1-7, tRNA:Thr-CGT-1-3, tRNA:Thr-TGT-2-3, tRNA:Trp-CCA-2-2, tRNA:Trp-CCA-2-3, tRNA:Trp-CCA-2-4, tRNA:Trp-CCA-2-6, tRNA:Tyr-GTA-1-7,
tRNA:Tyr-GTA-1-8, tRNA:Val-AAC-2-1, tRNA:Val-AAC-2-2, tRNA:Val-CAC-2-6, tRNA:Val-TAC-1-2, trol, Trpm, trv, Trx2, Trxr1, Tsf3, tsh, Tsp, Tsp26A, Tsp29Fb, Tsp42Ea, Tsp42Ed, Tsp42Ee, Tsp42Ef, Tsp42Eg, Tsp42Ei, Tsp42Ej, Tsp42El, Tsp66E, Tsp74F,
Tsp96F, tsr, Ttc7, Ttd14, ttk, TTLL5, ttv, tub, tud, tup, Tusp, tutl, twr, twz, tx, tyn, Ubi-p5E, Ubi-p63E, ubl, Ubr1, Ubx, Uch-L5, Uck, Ufl1, UGP,
Ugt301D1, Ugt302C1, Ugt303A1, Ugt304A1, Ugt35A1, Ugt36D1, Ugt37C2, Ugt37D1, Ugt50B3, Uhg1, Uhg4, UK114, Unc-115a, unc-13-4A, unc-5, Unc-76, Unr, upd2, upd3, UQCR-14, ush, usp, Usp15-31, Usp32, Usp47,
Usp7, Uvrag, uzip, v, Vajk2, vari, veil, verm, vex, Vha100-2, Vha13, Vha36-3, Vha55, Vha68-2, VhaM9.7-b, vib, vig2, vimar, Vinc, vir-1, vkg, Vml, vn, Vps13, Vps33B,
Vps8, vri, Vrp1, vtd, vvl, w, wb, wbl, wcy, wde, wdp, Wdr62, Wdr92, wds, wgn, whd, wit, wor, wry, wun, wun2, wupA, wwk, X11Lbeta, Xrp1,
yellow-b, yellow-c, yellow-e, yem, Yeti, yin, yki, Ypel, yrt, yuri, ZAP3, Zasp52, Zdhhc8, zetaCOP, zfh1, zfh2, Zip102B, Zip71B, Zip89B, Zip99C, Ziz, zld, ZnT41F, ZnT63C, ZnT77C,
zormin, Zw
